# ATXN2L

Organism: Homo sapiens
Source: miEAA, miRTarBase mature

microRNAs (24):
- hsa-let-7a-5p
- hsa-let-7b-5p
- hsa-let-7e-5p
- hsa-let-7f-5p
- hsa-miR-124-3p
- hsa-miR-1301-3p
- hsa-miR-141-5p
- hsa-miR-16-5p
- hsa-miR-18a-3p
- hsa-miR-26b-5p
- hsa-miR-3156-5p
- hsa-miR-324-3p
- hsa-miR-324-5p
- hsa-miR-326
- hsa-miR-340-5p
- hsa-miR-34a-5p
- hsa-miR-3691-3p
- hsa-miR-421
- hsa-miR-4670-3p
- hsa-miR-5692a
- hsa-miR-7161-3p
- hsa-miR-744-5p
- hsa-miR-760
- hsa-miR-92a-3p
